Dendritic cell, Heart
Homo sapiens, CellMarker 2.0

Cell Ontology: CL:0000451
Papers: CCL17 Aggravates Myocardial Injury by Suppressing Recruitment of Regulatory T Cells. Circulation 2022 (PMID 35113652)
Tissue: Heart
Condition: normal

Marker genes (4):
- DPP4 (dipeptidyl peptidase 4): experiment (PMID 35113652)
- ITGAE (integrin subunit alpha E): experiment (PMID 35113652)
- ITGAX (integrin subunit alpha X): experiment (PMID 35113652)
- ZBTB46 (zinc finger and BTB domain containing 46): experiment (PMID 35113652)
